Organism: Homo sapiens
Source: Harmonizome dataset DGIdb Drug Targets 2026
Set type: drug
Association: protein-drug associations by data aggregation and curation
Measurement: association by data aggregation

Genes (7):
TAAR1 GFER WRN RAD52 BLM DRD1 KDM4A

Set: FENOLDOPAM MESYLATE
Link: https://dgidb.org/results?searchType=drug&searchTerms=FENOLDOPAM MESYLATE
